# response to carbon starvation

Organism: Arabidopsis thaliana
Source: Gene Ontology annotations
Aspect: biological process
Evidence codes: IEA electronic annotation; IEP expression pattern; IMP mutant phenotype

Any process that results in a change in state or activity of a cell or an organism (in terms of movement, secretion, enzyme production, gene expression, etc.) as a result of a starvation stimulus, deprivation of a carbon source.

Genes annotated directly (5):
- AT1G22730 (MA3 domain-containing protein): acts upstream of or within, IEP PMID:29084871 | involved in, IEA
- AT3G48390 (MA3 domain-containing protein): acts upstream of or within, IEP PMID:29084871 | involved in, IEA
- AT5G63190 (MA3 domain-containing protein): acts upstream of or within, IEP PMID:29084871 | involved in, IEA
- ATG10 (autophagocytosis-associated family protein): involved in, IMP PMID:18245858
- ECIP1 (MA3 domain-containing protein): acts upstream of or within, IEP PMID:29084871 | involved in, IEA

Identifier: GO:0090549
Parent terms: is a response to starvation
